# Iron Ion Transport (GO:0006826)

Organism: Homo sapiens
Source: Enrichr library GO Biological Process 2026
Set type: genes annotated to a Gene Ontology biological process
Resource: http://www.geneontology.org/

Genes (23):
- SLC11A2 (solute carrier family 11 member 2)
- TF (transferrin)
- DNM2 (dynamin 2)
- MELTF (melanotransferrin)
- FTH1 (ferritin heavy chain 1)
- LTF (lactotransferrin)
- HFE (homeostatic iron regulator)
- SLC40A1 (solute carrier family 40 member 1)
- ARHGAP1 (Rho GTPase activating protein 1)
- SLC11A1 (solute carrier family 11 member 1)
- SCARA5 (scavenger receptor class A member 5)
- SLC39A14 (solute carrier family 39 member 14)
- MCOLN1 (mucolipin TRP cation channel 1)
- B2M (beta-2-microglobulin)
- TFR2 (transferrin receptor 2)
- ABCB7 (ATP binding cassette subfamily B member 7)
- TFRC (transferrin receptor)
- SLC41A2 (solute carrier family 41 member 2)
- LMTK2 (lemur tail kinase 2)
- CLTC (clathrin heavy chain)
- REP15 (RAB15 effector protein)
- TTYH1 (tweety family member 1)
- RAB11B (RAB11B, member RAS oncogene family)
